GAD Gene-Disease Associations
Organism: Homo sapiens
Source: Harmonizome
Gene-disease associations curated from genetic association studies

APOE, LPL, PPARA (cholesterol, hdl; triglycerides; cholesterol, total; disease cluster belonging to disease group metabolic (Genetic Association Database))
CD38 (cell transformation, neoplastic; leukemia, lymphocytic, chronic, b-cell; lymphoma, large b-cell, diffuse; disease cluster belonging to disease group cancer (Genetic Association Database))
MEFV, NLRP3, NOD2, TNFRSF1A (hereditary autoinflammatory diseases; lymphadenitis; pharyngitis; stomatitis, aphthous; syndrome; disease cluster belonging to disease group unknown (Genetic Association Database))
MLH1, MSH2, MSH6 (colorectal neoplasms; colorectal neoplasms, hereditary nonpolyposis; disease cluster belonging to disease group cancer (Genetic Association Database))
ABCC2 (drug metabolism; disease cluster belonging to disease group metabolic (Genetic Association Database))
OPA1 (glaucoma, normal tension; disease cluster belonging to disease group vision (Genetic Association Database))
ITPR3, NKX2-5 (arthritis, rheumatoid; graves disease; lupus erythematosus, systemic; disease cluster belonging to disease group immune (Genetic Association Database))
PPARG (body weight; weight loss; disease cluster belonging to disease group metabolic (Genetic Association Database))
APOE, IL12B, IL1A, IL1B, TNF (aids dementia complex; hiv infections; disease cluster belonging to disease group infection (Genetic Association Database))
SPINK1 (recurrent acute pancreatitis)
ACE, AGT (brain ischemia; carotid artery diseases; disease cluster belonging to disease group cardiovascular (Genetic Association Database))
BMP4, CALCR (early marginal bone loss around endosseous implants.; disease cluster belonging to disease group other (Genetic Association Database))
FCGR3A (autoimmune diseases; meniere disease; disease cluster belonging to disease group immune (Genetic Association Database))
ACADM, ACADS (medium-chain acyl-coa dehydrogenase deficiency; Medium chain acyl-CoA dehydrogenase (MCAD) deficiency (MCADD) is an inborn error of mitochondrial fatty acid oxidation characterized by a rapidly progressive metabolic crisis, often presenting as hypoketotic hypoglycemia, lethargy, vomiting, seizures and coma, which can be fatal in the absence of emergency medical intervention. (Orphanet Rare Disease Ontology, Orphanet_42))
GSTO1, GSTO2 (carcinoma; urologic neoplasms; disease cluster belonging to disease group cancer (Genetic Association Database))
TLR4, VEGFA (gastritis; helicobacter infections; precancerous conditions; stomach neoplasms; disease cluster belonging to disease group cancer (Genetic Association Database))
IL6 (carcinoma; cervical neoplasm; uterine cervical neoplasms; disease cluster belonging to disease group cancer (Genetic Association Database))
AGT, EPHX2 (brain ischemia; myocardial ischemia; disease cluster belonging to disease group cardiovascular (Genetic Association Database))
F2, F5, MTHFR (activated protein c resistance; retinal vein occlusion; disease cluster belonging to disease group cardiovascular (Genetic Association Database))
FHIT, VEGFA (lymphatic metastasis; thyroid neoplasm; thyroid neoplasms; disease cluster belonging to disease group cancer (Genetic Association Database))
F2, F5, MTHFR (blood coagulation disorders, inherited; protein c deficiency; protein s deficiency; thrombophilia; venous thrombosis; disease cluster belonging to disease group hematological (Genetic Association Database))
SSTR2 (atherosclerosis; insulin resistance; disease cluster belonging to disease group cardiovascular (Genetic Association Database))
APOB (plasma apob and low density lipoprotein (ldl) cholesterol levels; disease cluster belonging to disease group other (Genetic Association Database))
JAK2, TET2 (leukemia, myeloid, acute; myelodysplastic syndromes; myeloproliferative disorders; disease cluster belonging to disease group cancer (Genetic Association Database))
CYP2D6 (disorders of excessive somnolence; fatigue; gastrointestinal diseases; respiratory tract infections; rhinitis; urticaria; xerostomia; disease cluster belonging to disease group unknown (Genetic Association Database))
ABL1 (clonal evolution of chronic myeloid leukemia; disease cluster belonging to disease group cancer (Genetic Association Database))
EPB42 (hereditary haemolytic anaemia.; disease cluster belonging to disease group other (Genetic Association Database))
KL (bone density and spondylosis; disease cluster belonging to disease group metabolic (Genetic Association Database))
ACP1 (cholesterol; triglycerides; obesity; disease cluster belonging to disease group metabolic (Genetic Association Database))
RETN (body weight; diabetes mellitus; disease cluster belonging to disease group metabolic (Genetic Association Database))
